CA13_169, allen brain
Homo sapiens, Human Reference Atlas ASCT+B tables

Located in: hippocampal gyrus (formation)
Organ: allen brain
References: Siletti, Kimberly et al. 2022. "Transcriptomic diversity of cell types across the adult human brain." bioRxiv. https://doi.org/10.1101/2022.10.12.511898; https://doi.org/10.1101/2022.10.12.511898

Gene markers (2):
- ITGA4 (integrin subunit alpha 4)
- RP11-191L9.4
